# SH10TC

Organism: Homo sapiens
Source: Harmonizome dataset DepMap CRISPR Gene Dependency
Set type: cell line
Association: gene-cell line associations by sensitivity of cell line to gene knockdown
Measurement: relative cell proliferation

cell line derived from stomach (Cancer Cell Line Encyclopedia)

Genes (787):
HSD17B8 AGTR1 ITM2A MKX CEACAM3 SPINK9 TMPRSS2 ERN1 FAXC IRX1 OR6B2 KLK15 NRN1 CDC42EP1 PJA2 BLOC1S5 C1orf141 IGF1 DBNDD2 RTBDN PIRT TAPBP MOAP1 OR51E2 GLP2R
NHLRC1 KBTBD6 MTMR1 SFRP2 NHSL1 OR52I1 PCDHB15 ALDH16A1 PTPRT TMEM178B ALDOB P3H2 ALOX5AP ENTREP2 PPFIA3 TOX EVC POLB SLC6A2 DNAJC3 SLC17A1 LY9 ANGPTL8 MAGEA10 AHDC1
GRK3 OR5B17 NT5DC1 GLT8D1 CA9 MAP7 TNFSF15 SLC25A27 CD200R1L FAM180A STARD3NL GJA8 CALM3 UQCC6 NUDT2 FAM47C ZNF740 GABBR1 PUDP AGL TMEM143 KRTAP21-2 CD6 HACD3 DYRK3
GOLGA3 DNAAF4 NLGN2 PHETA2 CREB5 CNTFR SLC41A1 ABCA3 USP34 CXCL3 SPATA7 PLA2G2E DLX4 MSMB HPS4 FBXO36 ADGRE2 CARD6 SHROOM4 ZFYVE16 ZNF579 HDGFL3 IL18R1 IGIP KRTAP26-1
DNAJC10 MEOX2 DRC11 AHNAK MRS2 SGK2 METTL6 GDA ACTR3C DEDD ZNF75A WNT9B XBP1 APOBEC3C STYXL1 TRMT10A RUNDC1 RYR2 TMEM37 FGF1 CELSR1 EDDM3B ZC3H7B IL20 PCDHA3
XIAP MOB2 OLFM3 ZNF576 ASB9 FREM2 HOXD10 HSD11B1L TMEM109 KRT86 TREX1 ZNF785 HMGXB4 PRICKLE3 TRANK1 MTMR11 KDR CST5 TNNT1 TYW3 TRHDE TGFA GOLM1 ECH1 CYP2F1
ATRN ADAMTS13 EPN3 ZNF780B SCN8A HNRNPDL CYP2D6 CFAP77 OR52A5 APOL5 H1-6 RB1 KRABD1 GH2 ZSWIM6 WNK3 COL11A1 TMEM201 EFHC2 SEC22A MC1R RWDD1 OR4C13 CCNO CD34
CNOT6L MOB3A LPXN ABITRAM NLRP11 DFFA IFT43 AQP6 ZNF135 SETX SSX3 NPFF ARPP21 NLGN3 AMMECR1L TAAR8 CTSV SLC6A14 STARD10 MLH3 ACTG2 ZBTB9 EDEM1 CMTM3 DNAJB2
PDE4B KCNJ16 PTPN12 H3C7 ACOT12 A2M MYL10 ANKLE1 TNS2 ADPRM OR5T2 SRSF12 CCDC120 ALX1 LRRC38 SHD FSIP1 ZGRF1 IL22 OLFML2B CREG2 MAGEB3 NDST3 FXR1 FEV
BMP8A ZNF382 PCED1B LRP1B PGM2 ANKRD33 RASL10B ABCB4 TMEM216 NDEL1 CALHM1 DKK3 PDHA2 SHPK APP HK1 ADISSP CALN1 C2orf15 EPHX3 CHST13 HERPUD1 CELA1 SOCS7 SHB
GSPT2 RHBDL3 NKX3-2 CCDC39 SCRN1 CLEC3B FCER1A OR6C74 KRTAP13-4 SYNGAP1 OR4L1 HLA-E CPXM1 GPC4 FAM114A1 SLC19A2 PHOX2B ARHGAP44 VAX2 GNG3 MT3 ANK1 FOXO4 TACR1 WDTC1
JAK3 CCDC182 TSHB DEFB128 CPNE5 PLEKHM3 PLA2G5 OR5A2 ABHD2 RABEP2 SYTL4 DRC1 KCNK12 DNAH2 CTTN BACE2 WDR47 AFM MRM1 LACTB SERPING1 BPIFA1 APOBEC3B HABP4 ETV3L
SEMA4F CIC LRRTM1 RGCC CES5A ITGA7 AQP5 HLX HERC5 APH1A TRIM17 TAPT1 DSG1 CASP1 OR2Z1 RTN4 COXFA4L2 CDC42EP4 OR52W1 HIF1A GLI1 PROP1 BTBD9 GREM2 FAM111B
KLHL3 BTN1A1 RAET1G ASS1 TUSC2 PARP12 OTOP2 ST18 SLC5A4 DCP1B ATXN1L SLC6A17 OR10H4 C3orf22 DNAJC5 RNF214 CADPS2 UBQLNL HOXA9 EEF1D HSBP1 TMPRSS4 TRIB3 PDPR FLNC
PYCARD LMNTD2 PRPSAP1 HS6ST3 CAPSL PRDX1 H1-8 PHF20 PPP1R1A PTCHD1 COLEC10 PHKG2 DEUP1 SMPDL3A SLURP2 CDHR4 TMEM178A LRRC17 IL34 SEMA3D CCL24 DPF1 CUTA ZDHHC23 APOD
PPP1R12B ABRAXAS1 HP1BP3 CXCL13 ZXDA ELFN2 PLA2G2A AFF2 G3BP1 ATF7 CNIH1 CES4A STXBP5 OR5P3 PLXNA4 PEX10 SRC AMDHD2 IQCF2 GAS7 PRPH GALNT11 TDRD3 CADM2 FMNL1
SPINT3 AGTRAP SLC15A3 DHRS7C FIMP1 TRMO SECISBP2L PHRF1 RAPGEF2 BCAM PNPLA7 DYNC2H1 UPP1 SLC48A1 TEX14 KLHDC9 EIF4EBP2 PRRT1 RPRML USP19 PRSS38 TFF2 GATM BLTP3A ZACN
DEFB118 ASB1 LAIR1 FZD2 SLC14A1 PPM1J EPGN MAP3K6 UBE3D SLC6A11 LHX9 TAS2R30 AQP2 WASHC2A MME KIF9 BDKRB2 LPO TNFRSF14 RPUSD2 SAMHD1 DBF4B MBLAC2 CFAP221 CDH19
MGAT5 LIMCH1 AIG1 DOCK7 ZNF670 EPCIP KIF6 LYVE1 OPRM1 CNIH3 C1QL4 PCDHGA7 PLOD1 UBA7 DNAJC6 UNC13D HPGDS CNTN3 HSD17B13 TMEM170A OR51A2 AUP1 RAVER1 RLN3 LPCAT3
RAP2A PRKAB1 CTNND2 INSRR DGCR6 PIGO STRADA ACER2 WDR90 CAPN5 TGFBR3L C8B SLC12A4 HEATR5B MEX3A UTS2R SIK1 TAS2R43 RTL3 LINGO1 ANG C11orf16 CPA3 IMPACT MPP7
HDHD2 ANXA11 IL37 NCKAP1L ARG1 HOXC10 KRT31 CFB CDCA7L TMEM117 CAMK1D EFNA3 PCDHGB3 FAM178B RBM15 HSPA6 DTNA OSBPL1A C22orf39 ARMCX3 VWA5B2 MFNG PHLDB1 H1-4 LST1
LDHD TBCCD1 MPZ ARF3 ATAD2 VPREB3 ZZEF1 TROAP VASN ACHE CGAS ANGPTL4 SETD5 ZNF800 LRRC8C PELI1 DYRK1B RSPH9 RBM44 DUS2 GNG11 RNF130 ALG12 ASAH2 TRIM46
MCCD1 FNBP1L GOLM2 OR5M3 ARHGAP31 MKNK1 DOK4 TBX15 ENDOV SAAL1 RSBN1 ERCC8 TJP1 PLIN5 CHRDL2 H2BC18 FYB1 OR1E1 ANTXR2 MASP1 KLHL27 TAS2R50 C20orf144 LORICRIN MAPK9
PIK3C2G LIPC CHCT1 GCNA YIPF1 ONECUT3 PGP ZDHHC20 OR2D3 SLC10A3 RTN2 PRKD2 TAF7L TAS2R14 DERL2 L3MBTL4 ATP11A REPIN1 EFHC1 S100A3 NR1D1 NME7 PPIL3 H4C5 GNAL
NCF1 PSMD5 BMAL2 TMCO6 OPN3 H3C10 C1orf56 METTL2A DPH6 CASK GPR20 TAS2R16 PIAS1 FAT1 TIA1 TRPC7 PLEK2 KIFC2 COMMD8 ADGRG7 CHM SMIM29 PRR32 NR1H3 METTL27
TMEM254 ZNF625 GIGYF2 KRTAP16-1 DNAI7 GPR82 CDX4 TRIP10 DUSP3 SLC9A5 AJM1 TIGD4 PAQR5 USP51 H3C1 RHOF GPR171 FDCSP SENP1 TMEM71 POSTN GPR150 INO80E ABHD16A FKBP11
C6orf47 MS4A3 DSG2 FOXN3 THSD7A TRIQK ZNF843 ATOH8 PABIR1 NOS3 GLYAT LGI3 CBLB SULT1A1 NALF2 SSTR3 TENT4B KCNG3 PPFIA2 GLMP TNKS2 KIF24 RNASE3 ZNF572 C8orf58
SP6 ULK2 ASB8 ANKRD62 RS1 H4C1 ACO1 FOXO3 FFAR2 OR6C70 RMND5A B3GNT1 RALBP1 CFAP70 TNFRSF9 KCNAB1 CLDN18 ELAPOR1 TBK1 MYPOP TIMP1 DYNC2LI1 OTUD6A SHISA6 SLC22A5
TMIGD1 VPS35L POGLUT1 TFCP2 HCRT FOXE3 CDH2 ITIH3 ALG6 SIRT7 DTX3L CCR3 KLF1 PLA2G1B ADAMTS1 SYCN ME1 SPIB IYD GAD1 SBF2 VMO1 ZNF354C EFCAB7 ASPM
OR52K1 ACTL7B GCSAML HES7 ATAT1 GNG8 ACSS2 GPLD1 TBC1D24 CSTF2 PHOSPHO1 HNRNPA1L2 SLN CHML EDNRB MAP3K2 NUDT16L1 OR8I2 GNAT2 ZNF704 CIMIP1 SMURF1 SORCS3 TMPRSS11D ZSCAN18
DCAF10 GRIN1 PAFAH2 OR7C1 TIGD2 CPXM2 TUBB1 IP6K2 NPR3 STOML3 RNF31 SEMA4A ST6GAL1 NRG1 FNDC1 TYSND1 RERE ADGRL1 CCDC8 DISC1 BARHL1 C6orf52 PCDHAC2 H4C7 SLC9A9
ZNF181 BTBD7 NANOS1 RO60 CASTOR2 CFAP47 SPATA24 BCL2A1 GGNBP2 SNX12 ZNF134 PDZD4

Link: https://depmap.org/portal/cell_line/ACH-000764
